# farmer's lung

Organism: Homo sapiens
Source: Rat Genome Database disease ontology annotations
Evidence codes: IAGP association of genotype and phenotype; IDA direct assay; IEP expression pattern; ISO sequence orthology

An extrinsic allergic alveolitis which is induced by the inhalation of spores (Aspergillus sp and thermophilic actinomycetes) in dust from moldy hay or straw. It is characterized by sudden onset, fever, cough, expectoration, and breathlessness.

Genes annotated directly (2):
- IL12B (interleukin 12B): ISO PMID:12084045
- TNF (tumor necrosis factor): IAGP PMID:11179110; IDA PMID:11179110; IEP PMID:8466130

Identifier: DOID:14453
Synonyms: farmer's lungs; farmer lung; farmers lung
Parent terms: is a extrinsic allergic alveolitis; is a Agricultural Workers' Diseases
